# MP_ABNORMAL_ANTERIOR_UVEA_MORPHOLOGY

Organism: Mus musculus
Source: MSigDB 2026.2.Mm, Mammalian Phenotype Ontology

any structural anomaly of any of the parts of the front, or ventral, portion of the vascular, pigmentary, or middle coat of the eye, including the ciliary body and the iris

Members (194):
Loxl1, Msx2, Tyr, Pex6, Lgr4, Nrg1, Catsperz, Foxf2, Tfap2b, Stk35, Amotl2, Kat14, Acadsb, Itfg2, Ftx, Epb41l1, Abhd17b, Pxdn, Chrm3, Tex2, Gpr143, Trip13, Sema3f, Esyt1, Ntrk1,
Elovl5, Col18a1, Ube3b, Dync1li1, Gja8, Vav2, Ndst1, Vps33a, Mab21l1, Cubn, Frmd4b, Cryge, Chd7, Foxe3, Lyst, Maf, Jmjd1c, Abi2, Slx4, Emc8, Frem2, Flna, Ten1, Col4a3, Ints15,
Grm6, Ttc39c, Podn, Sh3pxd2b, Dsg1b, Ppfia3, Ccdc191, Agap1, Duoxa2, Gpnmb, Grip1, Cfh, Mitf, Pkig, Eif3d, Rab38, Slc44a1, Pitx3, Rnps1, Cap2, Fshr, Gli3, Efna5, Nptn, Sdc4,
Glce, Cpap, Hsd17b4, Col2a1, Tmem98, Aqp11, Usp50, Adamts10, Plekha5, Lmx1b, Pitx2, Foxc2, Kcnv1, Ccdc28a, Nectin1, Smoc1, Gas1, Adam17, Glyr1, Bmpr1b, Elmod1, Slc20a2, Prss56, Sars1, Bmp4,
Dct, Elavl2, Cyp1b1, Nxn, Snip1, Tg, Pax6, Slc13a4, Med12l, Igsf9b, Alkbh1, Zfp329, Myo10, Eif3f, Nectin3, Slc24a5, Trpm1, Myom2, Adamtsl4, Apmap, Chrna3, Sag, Foxc1, Chic2, Lpcat1,
Commd9, Rab18, Tgfa, U2af1, Bcar3, Prdm4, Hps1, Abhd11, Sox2, Kera, Ppp2r5c, Map3k1, Eps15l1, Sirt1, Wnt2b, Fam163a, Slc38a8, Taco1, Tgfb2, Gja1, Phox2b, Itpr1, Tyrp1, Ppp1r13l, Tspyl5,
Fgf7, Ubl7, Kdm8, Ahsg, Ptpn18, Ncald, Ltbp3, Tssk4, Jag1, Cyb561, Otx1, Otx2, Aasdhppt, Hsf4, Vopp1, Hps3, Tdrd7, Trpv4, Hs2st1, Zfp597, Col4a1, Rpe65, Limk2, Eddm3b, Sipa1l3,
Hps5, Zeb1, Ltbp2, Atf4, Bloc1s5, Pdc, Hps6, Egln3, Awat2, Diaph3, Trpm3, Tfap2a, Rab10, Dtnbp1, Masp1, Sema3e, Spns2, Cited2, Tmem165

Exact source: MP:0005194
